GO term: ribonucleoside-diphosphate reductase complex
Species: Danio rerio
Database: Gene Ontology annotations
Description: An enzyme complex composed of 2-4 or more subunits, which usually contains nonheme iron and requires ATP for catalysis. Catalyzes the formation of 2'-deoxyribonucleoside diphosphate from ribonucleoside diphosphate, using either thioredoxin disulfide or glutaredoxin disulfide as an acceptor.
Identifier: GO:0005971
Synonyms: ribonucleotide reductase complex; RNR complex
Parent terms: is a oxidoreductase complex; part of cytosol
Aspect: cellular component
Evidence codes: IBA biological aspect of ancestor

Genes annotated directly (1):
- rrm1 (ribonucleotide reductase M1 polypeptide): part of, IBA
